Organism: Rattus norvegicus
Source: Rat Genome Database disease ontology annotations
Evidence codes: ISO sequence orthology

Genes annotated directly (1):
- Cfap58 (cilia and flagella associated protein 58): ISO from OMIM; ISO from ClinVar PMID:25741868

Disease: spermatogenic failure 49
A spermatogenic failure characterized by multiple morphologic abnormalities of the sperm flagella resulting in markedly reduced or no progressive motility that has material basis in homozygous or compound heterozygous mutation in the CFAP58 gene on chromosome 10q25.1.
Identifier: DOID:0112271
Synonyms: CFAP58-RELATED DISORDER; SPGF49
Parent terms: is a autosomal recessive disease; is a spermatogenic failure
